Transcription factor: NR3C1 (nuclear receptor subfamily 3 group C member 1) (part 1 of 10)
Species: Homo sapiens
Database: UniBind robust binding sites
Method: ChIP-seq peaks with a well-placed motif match, within 1000 bases of a transcription start site; from most of the collection's experiments

Genes with a site, most supported first (25054):
TPRG1, ENSG00000234076, NFKBIA, RFESD, ENSG00000289452, KAT8, AC135050.5, TILRLS, LOC105377730, SPIDR, DECR1, ZFAND5, ENSG00000288865, ENSG00000244619, AL512770.1, ENSG00000289923, LOC124902403, SCNN1A, LTBR, MAP4K3, ENSG00000250602, SLC19A2, Z99572.1, AL049839.3, MRO,
ENSG00000234147, AP002755.1, ENSG00000233868, CCN5, ENSG00000240875, ENSG00000203804, ENSG00000289457, AL513303.1, ENSG00000228670, RPS25P7, IP6K3, SGK1, ENSG00000270868, AC084871.1, ENSG00000289159, CIART, ENSG00000289041, TNS2, MIR4530, SMOX, ENSG00000226243, ENSG00000231809, ATF6, ATF6-DT, AC099066.1,
FGD4, MT1X, ENSG00000259827, ENSG00000260851, TMSB10, ENSG00000231170, AL023754.2, CAPN2, MIR3649, ENSG00000278999, PAX8, ARMC8, RPL31P43, AL451069.2, ZNF624, AC098850.2, NKPD1, LINC01847, CDKN1A, RPL21P65, LINC03211, SYBU, MIR3978, ENSG00000227925, DPP3,
ENSG00000255517, LNCOG, STON2, RPAP1, AC005920.4, ENSG00000213148, ENSG00000229647, JPH2, EVA1C, AC007666.2, EIF2S3P1, MAP3K6, TXNIP, Y_RNA, LOC105370777, PHF20, AC117383.1, TIPARP, LINC00886, TBC1D1, FKBP5, PGC, ENSG00000231881, GSAP, AL162585.1,
ENSG00000231622, ENSG00000242147, RN7SL445P, ENSG00000289920, ENSG00000255356, MIRLET7IHG, AC048341.2, ENSG00000215483, PRKCH-AS2, DGLUCY, SNX33, ENSG00000279255, LINC01572, SMARCD2, NRTN, LINC00160, LINC01985, AC053545.1, TUBAP10, LOC105375170, ENSG00000287750, AL157829.1, AL603840.1, ENSG00000258082, LINC02289,
GREB1, KLF7, ZNF341, LOC124904890, RUNX1-AS1, GGT5, TMCC1, ENSG00000145391, AC112236.2, LINC01093, AC234917.1, ASB9, FUNDC2, FAM107B, OLAH, ENKUR, SLC39A13, RNU6-952P, AC025031.4, ENSG00000258774, CAMKK1, SNHG16, AC015802.4, EIF2AK3, ADNP,
SUN2, LOC105374088, MBNL1-AS1, IL6ST, IL6ST-DT, ANKRD55-AS1, ENSG00000146147, TRAF3IP2, SAA1, RNA5SP334, CNOT12, AP000781.1, EEF2K, ENSG00000227036, DLGAP1-AS6, EIF2AK3-DT, LOC105373682, PDXK, ENSG00000249590, SLF1, KIAA0825, AC025766.1, ELL2, ADGRF4, ENSG00000286452,
ENSG00000254182, PLEC, NFIA, CHTOP, ENSG00000271853, AL162258.2, LOC101928264, ENSG00000290061, MIS18BP1, ENSG00000271180, ENSG00000260899, LOC124907995, AC006076.1, ENSG00000289761, ZBED3-AS1, LINC01013, PDK4, LOC158434, ACOT7, ENSG00000238266, IFT140, APRT, PER1, AC006947.1, COQ8B,
ENSG00000290076, AC099541.1, C4orf51, AC012055.1, LAMA2, EGFR, MKLN1, ENSG00000179082, ARID5B, ENSG00000289259, MSANTD2, MSANTD2-AS1, LOC124902923, CIAO3, NOL3, AC126696.1, ENSG00000272911, GNAL, LINC02026, LOC101927259, AC104123.1, RNF130, RNU6-117P, CYP3A43, MED30,
PHACTR4, C1orf226, DISC1-IT1, MANCR, AC022387.2, EXOC6, USP2-AS1, UQCC6, ENSG00000279283, SLC7A8, RN7SL2, AL627171.1, ENSG00000282885, ENSG00000280163, AC135782.2, CUEDC1, GALK1, CCDC68, AC019197.1, PACSIN2, MIR4799, C4orf46, ETFDH, ENSG00000250159, ENSG00000289170,
GRB10, CYREN, AC083862.3, CREB3L2-AS1, LINC03042, PVT1, SLC39A1, EFNA3, PRDX6, PRDX6-AS1, MYPN, ENSG00000277981, CD82, TMT1A, ENSG00000289695, LOC105369908, BDKRB2, ENSG00000258691, SELENOS, ENSG00000265799, CSF3, STAT3, AP005137.2, SFXN5, CFLAR,
LINC00607, EDN3, ZNRF3-AS1, CAPN7, IP6K2, ENSG00000289201, SAP30-DT, ARRDC3-AS1, LINC00472, ENSG00000289851, ENSG00000236591, ENSG00000237065, MROH1, NIBAN2, STXBP1, PHYHD1, ZDHHC9, CREB3L4, AL358472.3, LINC00706, ENSG00000285845, ADPRHL1, ENSG00000214900, FMN1, ENSG00000260173,
MFAP4, MIR4747, TMEM150A, ENSG00000233766, GAS2L1, ENSG00000241990, UBE2E2, UBE2E2-DT, SAMMSON, ZBTB20-AS5, SLC41A3, LOC124909425, AP3S1, ENSG00000248752, ENSG00000279370, SPINK13, NDST1, LOC105374971, RNF146, CNKSR3, ENSG00000288520, LOC101928868, ASPH, RCL1, TLE1-DT,
LOC124900275, FAM9B, MIR6732, SHC1, ENSG00000227141, MICAL2, SLC25A45, LNC-RHL1, TRIM29, VDR, ALDH1L2, WASHC4, CHD9, TGIF1, AC021594.2, PEAK3, VASP, HS1BP3-IT1, VRK2, AC068193.1, AC110926.2, ENSG00000224565, RCAN1, IGLV3-22, ENSG00000224187,
APOD, SH3TC1, RHOH, AREG, Z99289.2, DNAJC5B, MIR6854, GSN, LINC02884, AL161640.1, LOC105376380, Metazoa_SRP, AP002336.2, EPS8, ANO6, BEST3, ACACB, ENSG00000280138, ZKSCAN2, ZKSCAN2-DT, SMG1P5, ENSG00000273724, CDH16, LINC02188, AC091180.3,
MSI2, SEC14L1, TTC39C, SMAD2, DNAJB1, OPRL1, RGS19, DYRK1A, DHX36, SLC2A9-AS1, ENSG00000253520, ENSG00000231113, AASS, ENSG00000234418, HILPDA, HILPDA-AS1, ENSG00000273184, SNAI2, ENSG00000288761, PCAT2, SLC45A4, TLE1, CHST7, BX284668.6, RAP1A,
LMNA, LOC124904546, NRP1, RNA5SP321, NANOGP6, ENSG00000288938, PNPLA2, MIR8070, IRAK3, LMO7, AL133313.1, LINC02288, GPR176, ENSG00000259702, MIR193BHG, SPOP, ENSG00000286732, TEX2, DTNA, SETBP1, CYP4F3, CAVIN2, COPS9, DSTN, USP4,
RNU6-488P, LINC01471, SMARCAD1, SMARCAD1-DT, SNCAIP-AS3, AC002456.1, FGL1, LGI3, LOC100130801, ENSG00000289185, ARHGEF39, ENSG00000231697, ENSG00000290122, AC096536.3, ENSG00000234784, ENSG00000224436, RN7SL299P, GOT1, GOT1-DT, ENSG00000166272, DENND2B, LINC00941, DUSP6, PARP4, ALOX5AP,
ENSG00000258474, RPL7AP4, AC004817.3, ENSG00000289862, LINC02352, AC009268.3, CLN6, POLG, POLG-DT, ABCA15P, ENSG00000283421, RARA, CYTH1, C1QTNF1-AS1, EBI3, TMEM91, MIR6799, SOS1, CHN1, NHEJ1, AL031666.3, ZDHHC8BP, CIDEC, NCEH1, AC108667.2,
ERAP2, AL160400.1, H1-3, DDR1, ENSG00000273341, LOC105375840, ENSG00000228352, HMGN1P33, CTNNBIP1, RNU6-792P, SPRTN, EXOC8, LINC01348, ENSG00000256237, KRT8, DMAC2L, DIO2, AC130650.2, MLKL, PNMT, AC087749.2, SLC38A11, NFE2L2, SP110, LINC01270,
CRKL, LOC105372988, ENSG00000231362, SEMA3F, GBE1, PHLDB2, SKIL, FNDC3B, EHHADH-AS1, TRIO, AC010280.1, ZNF474-AS1, LOC105379158, TGFBI, NUP153, ENSG00000272269, GJA1, TNS3, ENSG00000290729, CASD1, RPL35P6, ENSG00000285881, PALM2AKAP2, ANK3, ENO4,
TRIM22, FUT4, ENSG00000278400, LINC02388, AC089983.2, ENSG00000289904, ADSS1, LOC124903523, WDR93, PEX11A, ENSG00000246898, LOC124904138, ENSG00000262001, IQCN, ENSG00000259242, ERCC1, EVA1A, AC104777.1, CMKLR2, ALPP, ENSG00000229766, SLPI, LOC124906209, SETD5, ENSG00000230807,
RBMS3, RBMS3-AS3, EIF4G1, TNK2, UGT2B7, AC104785.1, AC097372.1, EGFLAM-AS5, LUCAT1, ATAT1, ENSG00000286507, CALD1, NAT1, SLC20A2, AP003469.3, BNC2, PLIN2, ENSG00000198454, TXLNA, FAM151A, LINC01353, AL034351.3, SRGN, DNMBP-AS1, AL121929.1,
ALKBH3-AS1, AC087521.3, GABARAPL1, AC008250.2, LMNTD1, SELPLG, PPP4R3A, NTHL1, TSC2, CLEC16A, TMEM265, MT2A, NLGN2, TMEM256, ENSG00000262481, AC129510.1, ENSG00000267174, ERF, JOSD2, HECW2-AS1, ABCA12, AP001596.1, ITGB2, POLR2F-AS1, PLXNB2,
VGLL4, LOC124900559, LOLI1, GPR87, LINC00880, ENSG00000234548, TACC3, TMEM129, KLF17P2, LNX1-AS2, CXCL2, ENSG00000289241, DYNLL1P6, SLC6A19, BASP1, BASP1-AS1, ENSG00000249352, AC026726.1, HSD17B4, PROP1, SUPT3H, RNU6-464P, TBPL1, UST, LINC00964,
LOC105375743, GSN-AS1, AL807752.2, AC119800.1, SELENBP1, SNX27, RNU6-41P, ENSG00000231648, AC010997.3, ZNF503, ZNF503-AS2, CH25H, SBF2, RPLP2P4, ENSG00000257477, MIR5700, AC079384.2, LINC01072, DGKH, ENSG00000176124, RN7SL546P, NEDD4, ENSG00000279803, AC015845.2, AC111170.1,
AC116025.2, BAIAP2, SLC16A3, ENSG00000177337, NEDD4L, ENSG00000255730, ENSG00000268643, LOC100506405, ENSG00000227028, SLC3A1, XPO1, AC062037.3, FZD7, AC069148.1, ENSG00000289026, TRIP12, FBXO36, CTNNB1, LOC124906380, S100P, ENSG00000279859, LINC02265, CHIC2, ENSG00000287534, CCNH,
PSMB9, TAP1, PEX6, ENSG00000220412, RNY4P20, MIR589, RHOBTB2, ENSG00000233858, NACA4P, RNA5SP277, LOC101927588, TMC1, AL158071.4, MIR6081, WDR38, PDHA1, ENSG00000289377, B3GALNT2, ENSG00000229751, CHST3, SIRT3, PSMD13, ENSG00000255400, WDR74, AC007655.1,
AEBP2, SPRYD3, AC007637.1, ERP29, SKA3, MRPL57, LOC105370174, PAPLN, ACYP1, SERPINA6, THBS1, ENSG00000259910, AC012178.1, ENSG00000261617, LINC03107, MIR548H3, FSTL3, AC018761.3, MIR5684, GDF15, CEACAM16-AS1, RSPH6A, SMC6, AC012360.2, AC008063.2,
SCYGR1, MKKS, CST3, HDHD5, HDHD5-AS1, MYNN, CXCL8, HNRNPD, ENSG00000272677, FAM13A, LOC105377329, ACSL1, GOLPH3, ENSG00000272086, UNC5A, EEF1A1, TPBG, ZDHHC4, AC006482.1, LINC-PINT, CDK5, SLC4A2, MIR6876, AC124067.4, RNU6-323P,
TACC1, AC084116.1, ENSG00000280326, LURAP1L-AS1, AL161449.2, ENSG00000276929, RNU5E-6P, ENSG00000237352, DNASE2B, CHD1L, DEGS1, SH2D4B, TSPAN4, ENSG00000289518, CLCF1, ENSG00000256514, AP003419.3, RBM7, C11orf71, ENSG00000255663, ENSG00000278896, LIMA1, NACA, AC025576.2, MIR4495,
APPL2, CORO1C, ZC2HC1C, GABRB3, ZNF280D, MT1E, AGRP, AC010531.7, TNFSF13, AC016876.3, ZNF287, AC104564.5, RFFL, SAP30BP-AS1, ENSG00000289867, AC015819.2, SMIM44, OR7C1, OR7A5, QPCT, ENSG00000285925, SLC9A2, LOC100131496, ENSG00000287335, DCAF1,
AC119424.1, ZBTB20, HGD, ENSG00000240006, TM4SF4, FAM131A, TBC1D19, LNX1, ARHGAP24, ANAPC10, ABCE1, ENSG00000285713, STING1, LINC01844, LARP1, ENSG00000230570, ENSG00000288587, LEMD2, LOC102723690, ENSG00000223485, AC006483.2, ENSG00000196295, UPP1, ENSG00000290805, GSDMD,
ENSG00000226604, MTFR1L, AL020996.1, SMPDL3B, TTC39A, LOC100652967, ADGRL2, DIPK1A, MTF2, RIIAD1, RPL23AP18, LINC01132, AL356113.1, LOC102724768, CASP7, SLC43A3, RNU2-2, BBS1, BIRC3, LINC00940, HDAC7, LOC105369187, HECTD4, EIF4A1P7, RN7SKP2,
SLITRK6, AL135818.2, OCA2, LINC03065, CHD2, LOC124903567, ENSG00000278987, ENSG00000262708, AC004148.1, KDM6B, AC129492.2, FLJ33534, CIMIP5, MATN3, PARTICL, ENSG00000237753, CYTIP, GRB14, INPP1, RFTN2, ENSG00000279218, RNU6ATAC38P, KIAA0930, AZI2, ZCWPW2,
LINC02029, LIMCH1, ANKRD17, ENSG00000250629, LINC02230, SSBP2, NREP, ARHGAP26, RNU6-588P, AC008676.1, AC008703.1, MGAT1, ENSG00000289368, SRSF12, ENSG00000287656, HIP1, CYP51A1, NAMPT, WNT16, MTUS1, ENSG00000253330, AP000428.1, SACK1A-AS1, DENND3-AS1, NDUFB6,
XPA, AL592164.1, FOXJ3, LINC00853, ENSG00000233664, LOC124905716, LYSMD1, ENSG00000238279, AL513523.4, GBA1, RNU5A-8P, COA6, COA6-AS1, HACD1, CCSER2, ANKRD1, ENSG00000289919, CAT, CRYAB, PHLDB1, LINC02098, ITPR2, RASSF9, IGF1, AC073575.2,
OAS2, AC145423.3, KPNA3, AL136301.1, ENSG00000259068, ENSG00000258955, CRIP2, KLF13, RPLP0P10, ENSG00000259370, CORO2B, AC090181.2, CTSH, ENSG00000238045, DRG2, AC018521.3, ENSG00000266955, LAMA3, PSMD8, ENSG00000279407, GYS1, RUVBL2, ENSG00000242136, RMDN2, VAMP5,
SCTR, MIR4439, EFHD1, MLPH, ENSG00000289261, ENSG00000226465, ZMYND8, AC000068.2, MB, IL17RC, ENSG00000288550, BTD, MITF, FOXP1, LINC00877, ADCY5, FETUB, ENSG00000214145, GRK4, MAPK10, TIGD2, ENSG00000251309, LINC02945, MAST4, TBC1D9B,
AGPAT1, TFEB, LINC03040, SCAT8, LINC03002, NAMPT-AS1, ENSG00000248538, KANK1, PTPA, AL161785.2, LCN9, H2AL3, RERE, ENSG00000283234, RCC1, GJB3, DYNLT4, ENSG00000290041, BTBD19, NSUN4, LOC105378933, AL139420.2, ENSG00000163156, S100A2, INTS3,
PSMD8P1, DCST1, LHX4, DDIT4, DDIT4-AS1, TACC2, MIR210, MIR210HG, LOC124902629, CD59, SIPA1, ALDH3B1, SMCO4, AC012150.1, DNM1L, RNF41, LOC100419700, CDADC1, ENSG00000288743, ENSG00000289010, RNF31, PSME2, DAAM1, MIR654, MIR300,
MIR376B, MIR376A2, MIR376A1, SMAD3, AL023881.1, ANKRD11, TP53I13, AC104564.3, ENSG00000290082, ENSG00000267315, ENSG00000265460, ENSG00000263798, AC018521.2, HOXB-AS3, TACO1, C17orf58, ENSG00000279066, ENSG00000266373, AC090220.1, RRAS, AFF3, HSPD1, ZNF337, SPINT3, TXNRD2,
PRRT3-AS1, SEC13, MIR885, PPARG, CACNA2D3-AS1, AL121750.1, CLNK, LINC02380, LIN54, LINC02104, RNU6-299P, ENSG00000249721, GGCTP1, GRAMD2B, GNPDA1, MIR5197, RNF145, BOD1, MIR4645, LOC105375070, LOC124901321, PRDM1, TPD52L1, EPM2A, AL023806.1,
BX322234.2, FBXL18, PRR15, ENSG00000281039, AC008080.3, IFRD1, TNFRSF10D, LINC02849, SLEAR, GPIHBP1, CCDC171, ENSG00000270954, FRMD3, TBL1X, USP11, IL13RA1, LINC02243, BCAP31, AL590822.1, KDM1A, TEX46, CCDC24, DNAJB4, MGC27382, AC241644.2,
PMVK, AL451085.1, IFI16, SNORA63, LMOD1, AL355472.3, AL158211.3, AC063962.1, PLEKHA1, RNH1, CRACR2B, CD151, KCNQ1-AS1, CARS1, AC108448.3, LINC02742, C11orf91, ENSG00000284969, STIP1, ENSG00000289486, RAB30, BIRC2, SIK2, ST3GAL4, ENSG00000288975,
PHLDA1, ENSG00000257839, NBEA, UGGT2, ENSG00000259529, ATL1, PYGL, FLVCR2-AS1, LACTB, ENSG00000260657, NPTN, PRC1, LOC124900372, VEZF1, SEPTIN9, BIRC5, ARHGAP45, CALR, ENSG00000288773, NPAS1, RN7SL575P, AC012442.2, COBLL1, HSPE1, HSPE1-MOB4,
TNS1, NEU4, ENSG00000274949, SLCO4A1, MYT1, MIR99AHG, COMT, SIRAL2, RBMS3-AS2, AC096920.1, DENND6A, DENND6A-DT, FAM107A, ENSG00000286396, ENSG00000279320, ATP11B, FAM86EP, ENSG00000253917, LOC101928893, AFF1, ENSG00000248740, ARSJ, FBXW7, ENSG00000280140, LINC02236,
LOC646012, RNU6-1079P, EGFLAM, ENSG00000248727, PDE4D, ENSG00000253801, MAP1B, S100Z, LIX1, C5orf46, AC139491.8, DDX41, GNMT, FILIP1, ENSG00000219702, MMS22L, MIR2113HG, ENSG00000286299, PHF10, AL354892.1, AL354892.2, GPER1, ITGB8, AC000065.2, TRIM56,
AC005050.3, LINC00513, TPD52, AC025370.1, EBAG9, EBAG9UORF, LOC124900268, GFUS, LINC01235, AL391056.2, CASZ1, AGTRAP, CYP4A11, ENSG00000226133, ENSG00000291246, AC103591.3, SYDE2, BCAR3, AL355306.2, STXBP3, LAMTOR5, LAMTOR5-AS1, LOC124904613, DCST2, ENSG00000271890,
ENSG00000289484, TAGLN2, ATP1A4, RNU6-89P, RCOR3, TAF5L, LINC01354, MASTL, YME1L1, AL592430.2, ENSG00000278992, RNY3P12, ADRB1, PRRG4, ENSG00000280093, MIR100HG, A2M, PIK3C2G, SMAGP, NR4A1, TMT1B, AVIL, HAL, ENSG00000257878, CFL2,
ENSG00000258537, TMEM87A, GANC, HAUS2, LRRC57, ENSG00000285942, EFL1, RNU7-195P, SEMA4B, AC012409.4, MIR4714, AC026471.4, CHD9NB, PHAF1, ZFHX3, ENSG00000279567, LINC02594, MKS1, LOC105371841, AMZ2P1, HID1, AP002478.2, LOC124904242, ZNF397, DPP9,
ENSG00000289845, PLEKHG2, AP2S1, PRPF31, TFPT, RNU6-951P, PUS10, NABP1, ENSG00000288900, AC124861.1, PRNP, ENSG00000230750, EPB41L1, TFAP2C, ENSG00000205622, Z82244.2, TGFBR2, RPL17P17, COX17, LOC102724019, SDHAP2, ACOX3, TRMT44, AC110790.1, ENSG00000178636,
MND1, AC026785.3, ENSG00000285190, VTRNA1-2, CCNG1, ENSG00000254186, PSORS1C1, GTPBP2, MAD2L1BP, DST, PRIM2, SYNJ2, CREB5, GNAI1, AC003988.1, COPS6, HBP1, CSGALNACT1-AS1, ENSG00000251203, AC087518.1, CRISPLD1, ENSG00000276418, ENSG00000248050, ZHX1-C8orf76, ENSG00000289411,
TUSC1, CA9, PAX5, AL359182.1, ENSG00000234323, AL513122.2, FIBCD1, TMSB4X, KLHL15, DDX3X, MTMR1, NADK, AL357873.1, AK2, C1orf216, YRDC, C1orf122, CTPS1, AC099791.3, AL445205.1, RNA5SP22, IFI44L, SLC16A4, CSDE1, RNVU1-21,
MIR5087, CTSS, S100A10, OR10J6P, ENSG00000120341, GS1-204I12.4, AL359259.1, ZMYND11, ENSG00000230555, DDX50, AC051649.1, FOLR1-AS1, DLG2, AC005293.1, ENSG00000291189, PLEKHG6, TNFRSF1A, GPRC5A, FAR2-AS1, RAPGEF3, AC008121.2, LOC105369911, ENSG00000279065, POMP, ENSG00000289569,
MRPS31P5, OSGEP, APEX1, MAP4K5, AL365295.1, LOC105376713, ENSG00000259521, SLC28A2-AS1, AC051619.11, PAQR5-DT, ENSG00000245750, MYO9A, SENP8, ISG20, ENSG00000259699, MIR3175, CPPED1, ARMC5, AC026471.1, ENSG00000260498, ENSG00000290544, KSR1, ENSG00000290858, KRT10, CDC42EP4,
AC064805.1, UBALD2, PTPRM, NDUFV2, ENSG00000265257, ENSG00000288939, ENSG00000280380, AC079070.1, TMEM259, UBA2, IGFL4, AC026803.1, PPP1R12C, CYP1B1-AS1, AC009236.1, ARL5A, PDE1A, ENSG00000288866, ENSG00000288732, CYP27A1, DGKD, HDAC4, AL354824.1, SERINC3, ENSG00000289895,
STX16, STX16-NPEPL1, GNAS, KCNE1, AP001437.1, AP001437.2, ENSG00000227702, RNU6-564P, AC004832.4, AC004832.5, RBFOX2, DMC1, AC090953.2, LAMB2, PHF7, EIF4E3, SENP7, BBX, DIMT1P1, ENSG00000288700, MBNL1, USP53, ANKRD33B, NPR3, ENSG00000177738,
ARL15, ENSG00000288957, LINC03122, MCTP1, LOC105379178, AFAP1L1, AL359643.2, ENSG00000234261, C6orf89, DNAH8, CD109, RNU6-130P, RRAGD, LINC02532, AFG1L, GGCT, FKBP9, SEMA3A, AHCYL2, TRBV12-5, ENSG00000254064, GDAP1, AC009686.1, RPS5P5, LOC101926956,
NUDCD1, ENY2, FXN, ENSG00000285130, HSD17B3-AS1, AL133477.3, SLC31A2, RNU6-800P, LOC124900492, RAB40A, IKBKG, ENSG00000232912, AL592431.2, NFIA-AS1, GNG12, PDZK1, LCE3D, ENSG00000285622, DARS2, CENPL, C1orf21, C1orf21-DT, CSRP1, C4BPB, ENSG00000236136,
PROX1-AS1, RPL23AP23, STN1, RGS10, AC009869.1, LDHA, ENSG00000255443, RAG2, LOC102723575, SLC3A2, ENSG00000288852, LAMTOR1, FCHSD2, LINC02727, GRAMD1B, AC092490.2, ARHGDIB, LOC100419293, SSH1, RSRC2, KNTC1, DOCK9, AJUBA, HECTD1, MIR4503,
MIA2, SGPP1, PLEK2, ZNF410, LINC02287, ENSG00000259023, TNFAIP2, ENSG00000259717, ENSG00000289917, LINC02346, RNU6-90P, MAPK6, THSD4, ZNF592, AC009041.1, ENSG00000290680, HIRIP3, INO80E, LOC105371354, AC092723.3, SLC7A5-AS1, PMP22, LASP1, NR1D1, ENSG00000264488,
AC068234.3, USP32, AP005131.2, AC090206.1, MOCOS, COSMOC, ATP5F1A, ELANE, LOC105372244, FUT5, CRTC1, KMT2B, LOC93429, AC023137.1, TRIM54, ENSG00000232594, FHL2, LINC01101, GPR39, LINC01117, ENSG00000213962, ITGAV, AC122136.1, ACSL3, GIGYF2,
AC005538.3, IGLV1-47, IGLV1-36, MIAT, MAFF, TBC1D22A, RFTN1, NKIRAS1, CLASP2, SLC22A14, ARHGEF3, ENSG00000242741, AC017015.2, CBLB, ENSG00000288848, PARP9, DTX3L, ITGB5, ENSG00000240216, BCL6, LPP, SLC26A1, RGS12, ENSG00000250986, CPEB2-DT,
RPL31P25, ENSG00000229717, ENSG00000245322, GSTCD, INTS12, SLC10A7, ENSG00000288998, AC074194.1, SLC25A4, AC126768.1, AC126768.2, LIFR-AS1, AC008875.3, JMY, ENSG00000251495, MIR3660, LOC105379130, ENSG00000249494, HSPA4, ENSG00000279691, AC113410.4, HAVCR1, SNX14, MICAL1, VOPP1,
TP53TG1, ENSG00000273623, ENSG00000276185, AKAP9, SDHAF3, ENSG00000224897, ERLIN2, LOC102723701, ENSG00000253702, STAU2-AS1, JPH1, RPS20P23, KLF10, LINC01591, PDCD1LG2, CORO2A, PHF19, LCNL1, CLIC3, RNF224, AC079171.1, ENSG00000227634, ALDH4A1, ZDHHC18, LOC124904715,
OOSP1P1, RNU5F-1, PRDX1, NEXN-AS1, SORT1, AL049825.1, S100A4, S100A13, MEF2D, HSPA6, ENSG00000227243, MGST3, LOC101928596, ENSG00000290066, CFH, ENSG00000289697, ENSG00000232296, SYT2, SLC41A1, ENSG00000286619, SNAP47, LINC02971, COX20, BX323046.2, AKR1C3,
DHTKD1, ARHGAP21, PBLD, RNU6-129P, RPL7AP8, ENSG00000255159, RPS2P37, NXF1, AP000753.1, RASGRP2, NINJ2, TSPAN9, CD9, RN7SL391P, C1RL, C1RL-AS1, LETMD1, ENSG00000289854, ENSG00000245904, AC012464.2, TCP11L2, TBX3, AC125603.3, LOC105370024, TEX26-AS2,
TPT1, ENSG00000170919, KLF5, AL442128.2, RPL12P7, ACTN1, FLRT2, FOXN3, SNORD114-28, TLN2, RNU5B-1, EDC3, ENSG00000291159, GSPT1, USP31, AC009093.4, ENSG00000198106, ENSG00000289029, CDH8-AS1, CES4A, DPEP1, AC005703.2, MAP2K3, SRCIN1, AC027801.1,
SMG8, TANC2, AC005972.3, ABCA6, UNC13D, MXRA7, ENSG00000267624, MIR7153, AP005131.4, HAUS1, LIPG, BCL2, CCDC102B, AC092068.3, ELAVL1, BRD4, KLF2-DT, MIR3188, SBK3, ZNF460, ZNF460-AS1, ERVK3-1, ENSG00000236790, ASAP2, AC009486.1,
RAB10, ZFP36L2, LINC01126, LOC105369165, ENSG00000288932, LINC03050, GKN2, KDM3A, PLEKHB2, DHRS9, MIR6512, MMP24OS, ENSG00000228234, HNF4A-AS1, TOMM34, EYA2-AS1, KCNG1, AP001172.2, SSR4P1, AC007731.3, MIF, HORMAD2, HORMAD2-AS1, CHL1-AS1, SRGAP3-AS3,
GHRL, LIMD1, NPRL2, CYB561D2, ENSG00000272104, AC097358.2, EOGT, AC112219.2, RNU6-712P, TIMMDC1, ENSG00000272662, CEP63, RPL21P42, MCCC1, MIR570, SMIM14, SMIM14-DT, RBM47, KDR, CLOCK, MRPL1, SLC7A11, ZNF827, GASK1B-AS1, RXFP1,
RN7SKP73, DNAH5, RNA5SP180, TTC23L, TTC23L-AS1, PLPP1, LOC105378998, CEP120, LINC02240, MARCHF3, LINC01470, ENSG00000229282, RREB1, ENSG00000219314, H4C11, HLA-DOB, LINC01564, NHSL1, STXBP5-AS1, AIRN, ENSG00000286805, THBS2, FAM221A, AC006026.3, ENSG00000223813,
CYP51A1-AS1, SSBP1, WEE2-AS1, DLC1, LOXL2-AS1, RPL36AP32, ENSG00000253186, AC022034.4, NKAIN3, ENSG00000285971, VPS13B, VPS13B-DT, ATAD2, RNF139, RNF139-DT, GSDMC, MIR7848, LOC101928087, RFX3, ENSG00000232104, ENSG00000288963, AL589642.2, MIR3153, ENSG00000229694, OMD,
AL445531.1, ARSL, AC003685.1, VCF2, MST1L, ENSG00000290851, ARID1A, TAF12, AL360012.1, RNU11, AGO3, AL139286.2, GUCA2A, ELOVL1, DMAP1, USP33, PRKACB, DDAH1, ENSG00000267561, CDC14A, AL589990.1, PRPF38B, ENSG00000290126, MIR4256, MRPL53P1,
ENSG00000180867, S100A1, DNM3, AL031599.1, XPR1, LAMC1, RIDAP1, ATP2B4, DSTYK, LOC102723834, RPS15P2, AL355472.2, ENSG00000237470, LINC00838, ENSG00000226808, RN7SL284P, NT5C2, LOC105378482, TSSC4, OR52N2, PHF21A, ZNF408, ARHGAP1, ENSG00000290057, MALAT1,
EFEMP2, KDM2A, P2RY6, FZD4, FZD4-DT, ENSG00000250519, COLCA1, NNMT, ZNF123P, ENSG00000255669, MLF2, RPS20P29, RASSF8, AC009509.2, DDIT3, SLC16A7, HMGA2, GRIP1, AC011601.1, TBC1D15, BTG1, LINC02410, TMPO, BLTP3B, HSP90B1,
TTC41P, MIR3652, ATXN2, ATXN2-AS, RPS20P31, AC079949.1, AC079949.5, SLC15A4, SACS, CPAP, STARD13-AS, ITM2B, LOC105370315, ENSG00000236053, ENSG00000256221, HOMEZ, ENSG00000258711, ENSG00000258503, AL163953.1, L3HYPDH, ENSG00000269945, PSEN1, UBE3A, MEIS2, EIF2AK4,
GOLM2, ENSG00000289277, MAPK6-DT, ENSG00000261265, ENSG00000259215, CT62, ENSG00000285667, ANPEP, BLM, CRTC3-AS1, LETR1, ENSG00000287191, AC015660.5, JMJD8, AC009065.7, TRIDDENT, CLN3, ENSG00000261832, ZNF423, MIR3935, CMTR2, ZNF23, ENSG00000261227, AC138512.1, ANKRD11-AS2,
SLC2A4, ENSG00000289910, MIR193A, AC003101.2, DCAKD, NMT1, ENSG00000267446, ENSG00000261575, ENSG00000291018, ENSG00000279069, ENSG00000289147, LINC01483, MGAT5B, LOC101927410, ENSG00000266984, ENSG00000277907, ENSG00000266256, TLE2, ENSG00000280239, FEM1A, AC005523.1, DHPS, ENSG00000285589, JUND, CCNE1,
HPN, ENSG00000288919, SLC1A5, PUM2, ENSG00000277035, ENSG00000288994, RTKN, TMEM127, ST6GAL2, AC104653.2, ENSG00000232474, DCAF17, METTL8, AC079305.1, ENSG00000204253, ENSG00000233581, AL109837.3, LOC284788, AL035420.1, NORAD, ENSG00000275437, ENSG00000224277, LINC01638, CHEK2, PARVB,
MIRLET7A3, ENSG00000252409, TRAK1, HIGD1A, ENSG00000280571, TF, ENSG00000214289, ANAPC13, ZBTB38, PLOD2, PTX3, B3GNT5, TMEM44, ENSG00000229334, AC069213.1, SPON2, FAM53A, NOP14, CFAP184-OT1, CPEB2, SOD3, G3BP2, SLC9B1, SCOC, LINC02432,
SMARCA5, PALLD, ENSG00000272297, NIPBL-DT, FYB1, IL31RA, GPBP1, ENSG00000289152, TNPO1, ENSG00000254170, PDZPH1P, SNX24, ZNF608, ENSG00000279821, SQSTM1, AL033381.3, ENSG00000230438, SLC22A23, ENSG00000286277, H2AC9P, HCG11, DINOL, CDC5L, ENSG00000285691, KIAA0408,
ENSG00000280155, SLC18B1, NUP43, ENSG00000112541, RNASET2, ENSG00000249141, INHBA, AC023669.1, ENSG00000228393, ENSG00000273270, CPA4, IFT56, LUC7L2, AC083880.1, AC087269.3, CTSB, SLC7A2, ASAH1, LOC105379311, TNFRSF10B-AS1, LINC02984, RDH10-AS1, UBE2W, ENSG00000258677, ENSG00000286113,
SNX16, LINC02235, OXR1, ENSG00000253227, CCAT2, PTK2, EXOSC4, ENSG00000290230, C9orf72, NFX1, UBE2R2, TXN, DAB2IP, RN7SL30P, RXRA, MIR4669, PHF8, ZXDB, XIAP, AC254633.1, RNU1-1, AL137802.2, CAP1, ATPAF1, ENSG00000260971,
LINC01767, ITGB3BP, EFCAB7, NEXN, PKN2-AS1, PTBP2, RNVU1-15, S100A3, KHDC4, PRCC, LOC124904441, PPOX, ENSG00000290115, ENSG00000289141, PBX1, GPR161, ATP1B1, AL021026.1, RABGAP1L, STX6, ENSG00000228918, PRG4, ENSG00000228687, ENSG00000271680, AC105275.2,
LINC02815, ENSG00000289994, LOC124900291, PDSS1, SELENOOLP, ENSG00000279212, ACBD5, LINC02658, ZNF22, CTNNA3, HK1, SNCG, ERLIN1, SFXN3, RAB11FIP2, CASC2, PKP3, CD81, LOC283299, TUB, C11orf58, IFTAP, KBTBD4, NDUFS3, TUT1,
SPTBN2, PPP6R3, FAM168A, PAAF1, ENSG00000255507, NDUFC2, NDUFC2-KCTD14, CCDC90B, ENSG00000255234, SLC36A4, BLID, ENSG00000278215, ENSG00000254607, FLI1, EMP1, LINC01559, ENSG00000233381, KIF21A, GXYLT1, TUBA1A, RPS26, AC034102.3, NUP107, LOC100507250, GLIPR1,
ENSG00000258179, TMPO-AS1, PRKAB1, RNU4-2, LINC02985, KMT5A, SPATA13, RN7SL741P, UBE2L5, MRPS31, AL138963.4, GUCY1B2, SUGT1, SUGT1-DT, DIAPH3, GAPDHP22, PRECSIT, ANKRD10, ENSG00000260910, JPH4, CHMP4A, ENSG00000254692, PRPF39, PRPF39-DT, KTN1,
JKAMP, PCNX4, PCNX4-DT, PPM1A, SPTB, ENSG00000288779, ZFP36L1, TTC9, TTC9-DT, ENSG00000259115, TGFB3, IRF2BPL, AC007686.3, PTPN21, AL162171.1, BDKRB1, BEGAIN, NANOGP8, CDIN1, EHD4-AS1, B2M, ANXA2, SLC51B, SMAD6, ENSG00000259286,
ENSG00000289704, ENSG00000286505, ENSG00000259375, BICDL2, EMP2, FTO, LOC102723786, CFDP1, AC009163.7, MNT, CLUH, AC005696.1, EMC6, TAX1BP3, GAS7, COX10, COX10-DT, SPECC1, AC010761.4, AC104564.4, RAD51D, PPP1R1B, ENSG00000278918, NBR1, ENSG00000267002,
NME1-NME2, NME1, AKAP1, SRSF1, ENSG00000266086, SKA2, PRR11, TLK2, RPL17P41, WBP2, MFSD11, CEP131, AC132872.2, IMPA2, AQP4-AS1, CIRBP, TIMM13, GNA15-DT, ENSG00000290068, NFIX, TPM4, ARRDC2, GATAD2A, GAPDHS, ZNF527,
ECH1, BAX, AC020922.4, EPN1, ZNF547, TRAPPC2B, ENSG00000268133, ENSG00000225642, TP53I3, ADCY3, OTOF, AC013480.1, ENSG00000288986, NAGK, AC007881.3, MCEE, MPHOSPH10, MOB1A, LIMS1, DBI, C2orf76, SAP130, RN7SL813P, CASP8, CDK15,
IDH1, TMBIM1, CTDSP1, AC021016.3, ABCB6, SPEG, LOC105373888, CUL3, AC093915.1, HDAC4-AS1, HDLBP, SEPTIN2, THAP4, AL138808.1, BFSP1, ENSG00000233492, RALY-AS1, AAR2, AL357558.3, SNAI1, PTPN1, ADNP-AS1, NFATC2, ZNF217, LOC105372703,
AP001442.1, LTN1, ENSG00000159216, ENSG00000230212, MIR4761, RTL6, RPL15, AC099332.1, PCBP4, PRKCD, CGGBP1, ENSG00000184220, ACP3, HPS3, PFN2, LINC00881, ENSG00000289409, LINC02015, LPP-AS2, SLC2A9, N4BP2, ENSG00000205794, EPGN, HELQ, MRPS18C,
ABCG2, METAP1, AC004069.1, LOC124900775, AC131956.2, USP38, ENSG00000245112, OTUD4, LOC100419741, AGA, TRAPPC11, RWDD4, MYO10, NIPBL, OXCT1, ENSG00000251131, RNA5SP185, MRPS27, AC134043.2, FGF18, ENSG00000280161, AL033381.2, SERPINB1, AL022726.1, HCG25,
ENSG00000289975, PTCHD4, AL353138.1, ENSG00000233797, UFL1, LOC100421775, RPS12, AL355881.1, SYNE1, MTRF1L, IGF2R, MPLKIP, SUGCT, MYO1G, LINC03017, GNG11, SRPK2, ENSG00000279086, AC011586.1, ENSG00000245281, CSGALNACT1, AC069120.1, IKBKB, IKBKB-DT, ENSG00000254131,
LOC100420532, ENSG00000254687, AC111149.2, RPL34P18, RPS4XP10, RRM2B, ENSG00000246263, DERL1, ANXA13, FER1L6-AS1, AC100871.2, SQLE, SQLE-DT, ENSG00000288876, ENSG00000287287, NXNL2, TRMO, AL499604.1, SUSD1, ENSG00000225513, GEMIN8, ZFX, WDR13, GLOD5, PLP2,
IGBP1, LOC124905269, C1orf159, TNFRSF4, LZIC, NMNAT1, AL357140.2, AL355994.3, CROCCP3, ENSG00000285853, RSRP1, PIGV, GPATCH3, ZCCHC17, SPOCD1, AL136115.1, PSMB2, THRAP3, ENSG00000284623, LOC130932201, ZMPSTE24, ENSG00000259943, NFYC, KCNQ4, CDKN2C,
LOC101926907, PATJ, ATG4C, LINC01359, ENSG00000225938, AHCYL1, KCND3-IT1, RNVU1-14, AC245014.3, NUDT17, RNVU1-27, H2BC21, BOLA1, CDC42SE1, SLC50A1, MUC1, ZBTB37, GAS5, ZC3H11A, ZBED6, NTRAS, LINC01736, SLC35F3, LNCATV, RNU6ATAC11P,
MARCHF8, JMJD1C, HNRNPH3, BMPR1A, AC067750.1, IFITM10, CAVIN3, PPFIBP2, SLC1A2, LDLRAD3, B3GAT3, AP000769.2, RAD9A, AP003059.2, ZC3H12C, RAD52, C1S, APOLD1, GSG1, ENSG00000229899, ENSG00000258017, AC025259.1, ENSG00000257649, CS, ENSG00000257303
